Organism: Homo sapiens
Source: Enrichr library ARCHS4 TFs Coexp
Set type: genes whose expression correlates most with the named gene across public RNA-seq samples
Resource: http://amp.pharm.mssm.edu/archs4

Genes (299):
AARS1, AC024937.6, AC026348.1, AC096649.1, ACIN1, ADIPOR2, AGPAT5, AGTPBP1, AKAP8L, AMD1, ANKRD17, ANKRD52, ANP32A, AP2B1, ARID1A, ARL5B, ARNT, ASXL1, ATF4, ATXN1L, ATXN2L, ATXN7L1, BAG6, BAZ1B, BAZ2A,
BCOR, BLTP2, BPIFA2, BRAF, BRD1, BRD2, BRPF1, BTAF1, CA13, CAD, CAMSAP1, CAMSAP3, CDK12, CDK19, CELF1, CEP295NL, CEP85, CFAP44, CH17-262O2.1, CHAMP1, CHD2, CHD4, CHD8, CHERP, CHKB-CPT1B,
CKAP5, CLEC4GP1, CNOT1, CNOT3, CNOT6, COPA, CPSF7, CRAMP1, DDB1, DDX17, DDX39B, DDX3X, DDX42, DHX35, DHX38, DHX9, DIDO1, DLST, DMRT1, DNHD1, DOT1L, DVL3, DYRK1A, EDC4, EEF1G,
EEF1GP7, EEF2, EIF2AK3, EIF3B, EIF4G1, EIF4H, EP400, EPHA3, FAM13B, FAM168B, FAM182B, FAM236A, FAM27B, FAM53C, FUS, GBF1, GCN1, GGA3, GNAT2, GOLGA8B, GPATCH8, GSE1, GSK3B, GTF3C4, HACD2,
HASPIN, HCFC1, HCRTR1, HDGF, HEATR1, HECTD1, HIRA, HNRNPA3, HNRNPK, HNRNPL, HNRNPU, HNRNPUL1, HTT, HUWE1, IGSF3, IGSF9B, IL22, ILF3, INCENP, INHA, INTS5, IPO7, JOSD1, KAT6A, KCNH7,
KDM2A, KDM3A, KDM5C, KHSRP, KIF2C, KIFC1, KMT2D, KPNB1, KRT18P26, LDB1, LMNB1, LRP8, LRRC37A13P, LSM14B, MAPK1, MARS2, MDC1, MED13, MED13L, MKI67, MLLT1, MSI2, MTA2, MTMR4, MTND1P8,
MTOR, MTPN, NDUFAF4P4, NEMP1, NEO1, NOP9, NPM1P29, NR2C2, NRIP1, NSD2, NUFIP2, NUP153, NUP188, NUP205, NUP210, NUP214, ODC1, OTULIN, PABPC4, PBX2, PDS5A, PIP5K1A, PLAAT5, PLAGL2, POLR2A,
POM121, POM121C, PPP1R15B, PPRC1, PRPF19, PRPF8, PRRC2A, PRRC2B, PTBP1, PURB, RAD21, RAD51B, RAPGEF2, RBM12, RBM12B, RBM33, RCC2, RCOR1, RLF, RLIM, RLN1, RLN2, RNF144A, RNF169, RP11-123K3.4,
RP11-188C12.2, RP11-201O14.1, RP11-212D19.4, RP11-231P20.5, RP11-254B13.4, RP11-423E7.1, RP11-576C12.1, RP11-627K11.3, RP4-816N1.8, RPL21P119, RPL32P28, RPL7A, RPRD2, RPS24P18, SCFD2, SDCBPP3, SEPTIN6, SETD1A, SETD5, SF1, SF3B2, SFPQ, SLC16A8, SLC8A3, SLC9C2,
SMAD4, SMARCC1, SMARCD1, SMARCD2, SMC4, SMC5, SMG5, SMG8, SNRNP200, SPEN, SRCAP, SREBF2, SRRM2, SSRP1, ST6GAL2, SUGP2, SUPT5H, SUPT6H, SYMPK, SYNJ1, SYTL4, TAF15, TAF5L, TCF20, TCF3,
TENM4, TET3, THAP12, TICRR, TNPO2, TOMM20, TOP1, TRAF3, TRAF4, TRAPPC10, TRIM24, TRIM28, TRRAP, U2AF2, UBAP2L, UBE2FP1, UBP1, UBQLN1, UBR4, UBR5, UBTF, UBXN7, UNC119B, USP5, USP7,
WAC, WASH5P, WNK1, XPO1, XPO5, XPO7, YBX1, YEATS2, YES1, YTHDF1, ZBTB12, ZBTB39, ZFP91, ZKSCAN8, ZMYM3, ZNF24, ZNF318, ZNF41, ZNF609, ZNF646, ZNF664, ZNF740, ZNF749, ZSCAN29

Gene set: ZBTB5 human tf ARCHS4 coexpression
